Organism: Sus scrofa
Source: Gene Ontology annotations
Aspect: cellular component
Evidence codes: IBA biological aspect of ancestor; IEA electronic annotation

Genes annotated directly (4):
- HCFC1 (host cell factor C1): part of, IBA
- HCFC2 (host cell factor C2): part of, IBA
- KMT2A: part of, IEA; IBA
- KMT2B: part of, IEA; IBA

Genes annotated directly: part of, IEA (17):
- PRMT5
- SETD1B
- MEN1 (menin 1)
- KMT2C
- JARID2 (jumonji and AT-rich interaction domain containing 2)
- TRMT112
- PAGR1 (PAXIP1 associated glutamate rich protein 1)
- RCOR1 (REST corepressor 1)
- RBBP5
- SETD1A
- HEMK2
- KDM1A (lysine demethylase 1A)
- ASH2L
- KDM6A (lysine demethylase 6A)
- DPY30
- PAXIP1 (PAX interacting protein 1)
- WDR82 (WD repeat domain 82)

Further genes annotated to more specific terms (35):
A0A8W4FQ02, AEBP2, BACC1, BOD1L1, CHD8, CXXC1, DNMT3L, DYDC1, DYDC2, E2F6, EED, EPOP, EZH1, EZH2, HDAC2, INO80C, KANSL1, KDM6B, LAS1L, MCRS1, MGA, MTF2, PELP1, PHF1, PHF19,
PHF20, PRPF31, RBBP4, RBBP7, SENP3, SUZ12, TAF4, TAF7, TAF9, TEX10

GO term: histone methyltransferase complex
A multimeric complex that is able to catalyze the addition of methyl groups to histone proteins.
Identifier: GO:0035097
Parent terms: is a methyltransferase complex; is a nuclear protein-containing complex; part of nucleoplasm
Child terms with annotated genes: ESC/E(Z) complex (14); MLL1/2 complex (24); MLL3/4 complex (8); Set1C/COMPASS complex (13)
